Organism: Homo sapiens
Source: Enrichr library Rummagene kinases
Set type: gene sets mined from supplementary tables of open-access papers
Resource: https://rummagene.com/

Genes (57):
- CBFB (core-binding factor subunit beta)
- CALR (calreticulin)
- H3C15 (H3 clustered histone 15)
- CFL1 (cofilin 1)
- IL13RA2 (interleukin 13 receptor subunit alpha 2)
- SPTAN1 (spectrin alpha, non-erythrocytic 1)
- PHGDH (phosphoglycerate dehydrogenase)
- SERPINH1 (serpin family H member 1)
- RHOB (ras homolog family member B)
- PCOLCE (procollagen C-endopeptidase enhancer)
- DPT (dermatopontin)
- NPY (neuropeptide Y)
- H3C14 (H3 clustered histone 14)
- RRM2 (ribonucleotide reductase regulatory subunit M2)
- EML5 (EMAP like 5)
- SLC7A11 (solute carrier family 7 member 11)
- TRIL (TLR4 interactor with leucine rich repeats)
- SCHIP1 (schwannomin interacting protein 1)
- TSC22D3 (TSC22 domain family member 3)
- DUSP6 (dual specificity phosphatase 6)
- EML6 (EMAP like 6)
- NT5E (5'-nucleotidase ecto)
- TBX2 (T-box transcription factor 2)
- EIF4EBP2 (eukaryotic translation initiation factor 4E binding protein 2)
- SLC38A1 (solute carrier family 38 member 1)
- SLC7A1 (solute carrier family 7 member 1)
- EFR3B (EFR3 homolog B)
- HDGF (heparin binding growth factor)
- STMN3 (stathmin 3)
- HSP90B1 (heat shock protein 90 beta family member 1)
- FAR2 (fatty acyl-CoA reductase 2)
- FLNA (filamin A)
- DDR2 (discoidin domain receptor tyrosine kinase 2)
- HMGN1 (high mobility group nucleosome binding domain 1)
- SLC6A9 (solute carrier family 6 member 9)
- H3C13 (H3 clustered histone 13)
- DDC (dopa decarboxylase)
- RCN1 (reticulocalbin 1)
- EGR1 (early growth response 1)
- CIRBP (cold inducible RNA binding protein)
- MYH9 (myosin heavy chain 9)
- TCF12 (transcription factor 12)
- PROX1 (prospero homeobox 1)
- PLEKHA6 (pleckstrin homology domain containing A6)
- MTHFD2 (methylenetetrahydrofolate dehydrogenase (NADP+ dependent) 2, methenyltetrahydrofolate cyclohydrolase)
- SHROOM3 (shroom family member 3)
- TMEM119 (transmembrane protein 119)
- FAM107B (family with sequence similarity 107 member B)
- HSP90B2P (heat shock protein 90 beta family member 2, pseudogene)
- GARS1 (glycyl-tRNA synthetase 1)
- HYOU1 (hypoxia up-regulated 1)
- PDE10A (phosphodiesterase 10A)
- EMILIN1 (elastin microfibril interfacer 1)
- BACE1 (beta-secretase 1)
- RAPGEF4 (Rap guanine nucleotide exchange factor 4)
- GPRIN1 (G protein regulated inducer of neurite outgrowth 1)
- ARHGEF2 (Rho/Rac guanine nucleotide exchange factor 2)

Gene set: PMC9691391-7945884.f3.pdf-1-ENSG00000113721 PDGFRB
Study: PMC9691391
